microRNA set: acetylglucosaminyltransferase activity (GO:0008375)
Species: Mus musculus
Database: miEAA, GO Annotations indirect mature

microRNAs (49):
mmu-miR-1187, mmu-miR-1192, mmu-miR-1195, mmu-miR-1198-5p, mmu-miR-1199-5p, mmu-miR-125a-5p, mmu-miR-125b-5p, mmu-miR-1264-5p, mmu-miR-139-5p, mmu-miR-15a-5p, mmu-miR-188-5p, mmu-miR-1948-3p, mmu-miR-19b-3p, mmu-miR-26a-5p, mmu-miR-297a-5p, mmu-miR-297b-5p, mmu-miR-297c-5p, mmu-miR-301b-3p, mmu-miR-3065-5p, mmu-miR-3067-5p, mmu-miR-3082-5p, mmu-miR-3089-5p, mmu-miR-3091-5p, mmu-miR-329-3p, mmu-miR-34a-5p,
mmu-miR-34b-5p, mmu-miR-34c-5p, mmu-miR-351-5p, mmu-miR-362-3p, mmu-miR-449a-5p, mmu-miR-449b, mmu-miR-449c-5p, mmu-miR-466a-5p, mmu-miR-466d-5p, mmu-miR-466e-5p, mmu-miR-466i-3p, mmu-miR-466i-5p, mmu-miR-466k, mmu-miR-466l-5p, mmu-miR-466n-5p, mmu-miR-466p-5p, mmu-miR-495-3p, mmu-miR-511-3p, mmu-miR-592-5p, mmu-miR-665-3p, mmu-miR-669n, mmu-miR-670-5p, mmu-miR-742-3p, mmu-miR-804
